Organism: Dictyostelium discoideum
Source: Gene Ontology annotations
Aspect: biological process
Evidence codes: IBA biological aspect of ancestor

Genes annotated directly: involved in, IBA (8):
DDB_G0280251, DDB_G0284053, DDB_G0291310, DDB_G0291328, DDB_G0292692, DDB_G0271100, DDB_G0271396, DDB_G0276783

GO term: U4 snRNA 3'-end processing
Any process involved in forming the mature 3' end of a U4 snRNA molecule.
Identifier: GO:0034475
Synonyms: U4 snRNA 3' end processing
Parent terms: is a snRNA 3'-end processing
